# 11573962-Table3

Organism: Homo sapiens
Source: Harmonizome dataset GeneSigDB Published Gene Signatures
Set type: PubMedID
Association: gene-PubMedID associations by PubMedID of publication reporting gene signature
Measurement: association by data aggregation

Genes (22):
- ACTB (actin beta)
- CCNA2 (cyclin A2)
- CCNC (cyclin C)
- CCND2 (cyclin D2)
- CCND3 (cyclin D3)
- CCNE1 (cyclin E1)
- CDK1 (cyclin dependent kinase 1)
- CDK2 (cyclin dependent kinase 2)
- CDK6 (cyclin dependent kinase 6)
- CDKN1A (cyclin dependent kinase inhibitor 1A)
- CDKN1C (cyclin dependent kinase inhibitor 1C)
- CDKN2D (cyclin dependent kinase inhibitor 2D)
- E2F1 (E2F transcription factor 1)
- EGR1 (early growth response 1)
- GADD45A (growth arrest and DNA damage inducible alpha)
- GAPDH (glyceraldehyde-3-phosphate dehydrogenase)
- MDM2 (MDM2 proto-oncogene)
- PCNA (proliferating cell nuclear antigen)
- RB1 (RB transcriptional corepressor 1)
- SKP1 (S-phase kinase associated protein 1)
- SKP2 (S-phase kinase associated protein 2)
- TP53 (tumor protein p53)

Study: PMID:11573962
Link: http://genesigdb.org/genesigdb/signaturedetail.jsp?signatureId=11573962-Table3
